# protein insertion into ER membrane by stop-transfer membrane-anchor sequence

Organism: Danio rerio
Source: Gene Ontology annotations
Aspect: biological process
Evidence codes: IBA biological aspect of ancestor; ISS sequence or structural similarity

A process of protein insertion into the endoplasmic reticulum (ER) membrane in which stop-transfer membrane-anchor sequences become an ER membrane spanning helix.

Genes annotated directly (1):
- emc10 (ER membrane protein complex subunit 10): involved in, ISS; IBA

Genes annotated directly: involved in, ISS (6):
emc2, emc3, emc4, emc6, emc7b, mmgt1

Identifier: GO:0045050
Synonyms: protein insertion into endoplasmic reticulum membrane by stop-transfer membrane-anchor sequence; protein insertion into ER membrane, stop-transfer membrane-anchor sequence mediated; protein-endoplasmic reticulum insertion by stop-transfer membrane-anchor sequence; protein-ER insertion by stop-transfer membrane-anchor sequence; stop-transfer membrane-anchor sequence mediated protein insertion into ER membrane
Parent terms: is a protein insertion into ER membrane
